# developmental and epileptic encephalopathy 91

Organism: Saccharomyces cerevisiae S288C
Source: Alliance of Genome Resources disease annotations
Evidence codes: IEA electronic annotation

A developmental and epileptic encephalopathy characterized by onset of refractory multifocal seizures in the first weeks or years of life, delayed psychomotor development, poor or absent speech, and severe to profound intellectual disability that has material basis in heterozygous mutation in the PPP3CA gene on chromosome 4q24.

Associated genes (2):
- CMP2 (calcineurin catalytic subunit A): implicated via orthology, IEA based on PPP3CA (Hsa)
- CNA1 (calcineurin catalytic subunit A): implicated via orthology, IEA based on PPP3CA (Hsa)

Identifier: DOID:0080472
Synonyms: DEE91; IECEE1; infantile or early childhood epileptic encephalopathy 1
Parent terms: is a autosomal dominant disease; is a developmental and epileptic encephalopathy
